# developmental maturation (GO:0021700)

Organism: Rattus norvegicus
Source: miEAA, GO Annotations indirect mature

microRNAs (1):
- rno-miR-181d-3p
